Papillary ependymoma
Homo sapiens, DisGeNET, curated associations

UMLS: C0334578
Class: Neoplastic Process

Associated genes (6):
- EPHB2 (EPH receptor B2): score 0.30; CTD; 1 papers
- GDNF (glial cell derived neurotrophic factor): score 0.30; CTD; 1 papers
- RAB3A (RAB3A, member RAS oncogene family): score 0.30; CTD; 1 papers
- BCL7C (BAF chromatin remodeling complex subunit BCL7C): score 0.30; CTD; 1 papers
- ZNF668 (zinc finger protein 668): score 0.30; CTD; 1 papers
- RTBDN (retbindin): score 0.30; CTD; 1 papers
